GO term: L-valine:2-oxoglutarate transaminase activity
Species: Pseudomonas aeruginosa PAO1
Database: Gene Ontology annotations
Description: Catalysis of the reaction: L-valine + 2-oxoglutarate = 3-methyl-2-oxobutanoate + L-glutamate.
Identifier: GO:0052655
Synonyms: L-valine aminotransferase activity; L-valine-2-oxoglutarate transaminase activity
Parent terms: is a branched-chain-amino-acid:2-oxoglutarate transaminase activity
Aspect: molecular function
Evidence codes: IEA electronic annotation

Genes annotated directly (1):
- ilvE (branched-chain amino acid aminotransferase): enables, IEA
